Curated Gene Ontology annotations of one organism
Evidence codes: EXP inferred from experiment; IDA direct assay

symbiont entry into host cell via disruption of host cell glycocalyx (biological process, GO:0098996)
- 38 (Depolymerase 2, capsule K21-specific): involved in, IDA PMID:30405575

N-acetylmuramoyl-L-alanine amidase activity (molecular function, GO:0008745)
- 15 (Endolysin): enables, EXP PMID:22832988

Organism: Klebsiella phage KP32
